Organism: Homo sapiens
Source: miEAA, GO Annotations indirect mature

microRNAs (55):
- hsa-miR-1273h-5p
- hsa-miR-1343-5p
- hsa-miR-149-3p
- hsa-miR-1908-5p
- hsa-miR-20b-3p
- hsa-miR-2114-5p
- hsa-miR-24-3p
- hsa-miR-26b-5p
- hsa-miR-30b-3p
- hsa-miR-30c-1-3p
- hsa-miR-30c-2-3p
- hsa-miR-3122
- hsa-miR-3150a-3p
- hsa-miR-3175
- hsa-miR-3190-5p
- hsa-miR-3606-5p
- hsa-miR-3689a-3p
- hsa-miR-3689b-3p
- hsa-miR-3689c
- hsa-miR-3913-5p
- hsa-miR-3926
- hsa-miR-4284
- hsa-miR-4433a-3p
- hsa-miR-450a-1-3p
- hsa-miR-4667-5p
- hsa-miR-4683
- hsa-miR-4700-5p
- hsa-miR-4728-5p
- hsa-miR-4746-3p
- hsa-miR-4767
- hsa-miR-4768-3p
- hsa-miR-548s
- hsa-miR-5588-3p
- hsa-miR-5690
- hsa-miR-615-3p
- hsa-miR-6513-5p
- hsa-miR-663a
- hsa-miR-665
- hsa-miR-6720-3p
- hsa-miR-6763-5p
- hsa-miR-6771-3p
- hsa-miR-6779-5p
- hsa-miR-6780a-5p
- hsa-miR-6785-5p
- hsa-miR-6787-5p
- hsa-miR-6788-5p
- hsa-miR-6799-5p
- hsa-miR-6825-5p
- hsa-miR-6849-3p
- hsa-miR-6883-5p
- hsa-miR-6888-5p
- hsa-miR-7106-5p
- hsa-miR-8089
- hsa-miR-887-5p
- hsa-miR-939-5p

microRNA set: beta-N-acetylhexosaminidase activity (GO:0004563)
